Organism: Rattus norvegicus
Source: Rat Genome Database disease ontology annotations
Evidence codes: ISO sequence orthology

Genes annotated directly (1):
- Lars2 (leucyl-tRNA synthetase 2, mitochondrial): ISO from OMIM; ISO from ClinVar PMID:23541342

Disease: Perrault Syndrome 4
Identifier: DOID:9004726
Synonyms: PRLTS4
Parent terms: is a Perrault syndrome
